OR1L3 (Homo sapiens): relations recorded in curated interaction databases

OR1L3 interacts with OTX2 (IntAct/BioGRID) [PMID 32296183]; PRKN (BioGRID) [PMID 35256949].